Organism: Saccharomyces cerevisiae S288C
Source: Saccharomyces Genome Database phenotype annotations

Genes whose perturbation gives this phenotype (2):
- AHP1 (thioredoxin peroxidase AHP1): null, classical genetics, Mn2+ depletion, Mn2+ depletion increases the growth of the oleandrin treated null mutant PMID:32957533
- PMR1 (Ca(2+)/Mn(2+)-transporting P-type ATPase PMR1): null, classical genetics, Mn2+ depletion, Mn2+ depletion increases the growth of the oleandrin treated null mutant PMID:32957533

Phenotype: vegetative growth: increased (oleandrin)
Parent terms: is a vegetative growth: increased
